Sensory Disorders
Homo sapiens, DisGeNET, all sources

UMLS: C0152027
Class: Disease or Syndrome

Score 0.3 or more (1):
PDYN

Score below 0.1, mostly text-mined (5):
GJB1, AIF1, GJB2, RTN2, TRPA1
